Organism: Homo sapiens
Source: GenCC gene-disease validity submissions

Genes (1):
- PMP22 (peripheral myelin protein 22): definitive (autosomal dominant, Ambry Genetics); definitive (autosomal dominant, ClinGen) PMID:7581450 PMID:8004087; strong (autosomal dominant, Labcorp Genetics (formerly Invitae)) PMID:162500 PMID:601097; supportive (autosomal dominant, Orphanet); 1 more

Disease: hereditary neuropathy with liability to pressure palsies
Identifier: MONDO:0008087
